Gene set: BRD4 28847988 ChIP-Seq BCBL1 Human Blood Lymphoma
Species: Homo sapiens
Database: Enrichr library ChEA 2022
Study: PMID:28847988
Set type: target genes near binding peaks of a transcription factor in ChIP experiments
Resource: https://maayanlab.cloud/chea3/

Genes (206):
ZNF7, CBX3, IRF2BP2, INO80D, PTPRG, HDAC7, WRNIP1, TLK1, ZC3HAV1L, MAPKAPK5, SLC33A2, ZNF398, CYREN, IL15RA, UBE2J1, RASSF5, INPPL1, GAPDH, KMT5B, DDX17, MAZ, NOTCH2, BAZ1B, SNX5, KIF1B,
RNASET2, EIF5A, PWWP2B, MTDH, MKRN1, SLC1A4, ARF6, TGFBRAP1, RAC1, SPTBN1, ZBTB7B, MSI2, HNRNPUL1, HNRNPLL, USP13, UFSP1, NSMAF, NOL4L, TXNRD2, ARID1B, TRIM47, ICAM1, PTGES3, TRIB1, ATN1,
PCBP1, FBXO32, TBL1XR1, GNB1, BMI1, KEAP1, STK11, RNF157, DOT1L, CASD1, VEZF1, PDLIM5, LMBR1, NRF1, NUDT4, SENP6, SMARCD2, INAVA, RCSD1, RNF103, ACYP2, NOCT, RPL8, GPN3, TET3,
MTA3, ADNP, AGO2, MRPL12, UBE2E3, ATP11A, CHD3, TRIB3, SERTAD2, WDR26, ERN1, JUNB, UBE2E1, SKIDA1, DENND4B, ATP11B, GLCCI1, PPP2R5A, PUM2, LANCL2, DDHD2, OSGIN2, FASN, TMCO4, NDRG1,
SLTM, DAZAP1, EIF4G3, PRKAR1B, CAMK1D, MAP3K20, RNPEPL1, RAPGEF1, FOXP2, MLLT6, PHF3, TMEM131, NR2F6, AZIN1, TP53INP1, HIPK2, CDKN1B, EZH2, SETD2, GTF2IRD2B, GDI2, SYPL1, VPS54, TRAF5, HNF4G,
ATP8B2, MSL1, ZMYND8, SRGAP1, KDM3B, NHLRC2, SRPK2, ANKRD11, GPR25, GTF2IRD2, DDX47, URGCP-MRPS24, PHC3, ACTL6A, ASXL1, FAM78A, ITGB1, BRWD1, IGF2BP3, E2F5, RASSF1, GTF2I, NSD3, KDM2A, NFIC,
NSD1, UBA3, PIK3CA, AGPAT3, ZFYVE9, ETV3, MDM2, UBR5, PRCC, DIS3L, P3H3, CTDSP2, PTPN9, KMT2A, DENND1B, KCMF1, BAIAP2L1, HES1, FASTK, CUX1, TLNRD1, NEO1, FOXM1, FLI1, MSH6,
TK2, HDGF, ZNHIT2, ZC3H4, HNRNPA2B1, NINJ2, DDX59, FNDC3B, PPP1R35, PPM1G, NIPAL2, EIF4H, CUL1, NFYB, FAM91A1, ZNHIT1, BPTF, NOTCH2NLA, UBAP2L, XBP1, NFKB1, PRRC2B, MAPK13, HEXIM2, TMC6,
KCTD3, PHF19, TLK2, TAB2, BCL9, PHF21A
